# G Alpha (S) Signaling Events R-HSA-418555

Organism: Homo sapiens
Source: Enrichr library Reactome 2022
Set type: genes taking part in a curated pathway
Resource: https://reactome.org/download-data

Genes (153):
ADCY1, ADCY2, ADCY4, ADCY5, ADCY6, ADCY7, ADCY8, ADCY9, ADCYAP1, ADCYAP1R1, ADM, ADM2, ADORA2A, ADORA2B, ADRB1, ADRB2, ADRB3, ARRB1, ARRB2, AVPR2, C1QTNF1, CALCA, CALCB, CALCR, CALCRL,
CHGA, CPAMD8, CRH, CRHR1, CRHR2, CYSLTR2, DRD1, DRD5, FSHB, FSHR, GCG, GHRH, GHRHR, GIPR, GLP1R, GLP2R, GNAI1, GNAI2, GNAI3, GNAS, GNAT3, GNAZ, GNB1, GNB2, GNB3,
GNB4, GNB5, GNG10, GNG11, GNG12, GNG13, GNG2, GNG3, GNG4, GNG5, GNG7, GNG8, GNGT1, GNGT2, GPBAR1, GPER1, GPHA2, GPHB5, GPR15, GPR150, GPR176, GPR20, GPR25, GPR27, GPR32,
GPR39, GPR45, GPR83, GPR84, GRK2, GRK3, GRK5, GRK6, HRH2, HTR4, HTR6, HTR7, IAPP, INSL3, ITGA5, ITGB1, LHB, LHCGR, MC1R, MC2R, MC3R, MC4R, MC5R, NLRP3, NPS,
NPSR1, PDE10A, PDE11A, PDE1A, PDE1B, PDE2A, PDE3A, PDE3B, PDE4A, PDE4C, PDE4D, PDE7A, PDE7B, PDE8A, PDE8B, POMC, PPAN-P2RY11, PRKACB, PRKACG, PRKAR1A, PRKAR1B, PRKAR2A, PRKAR2B, PRKCA, PTGDR,
PTGER2, PTGER4, PTGIR, PTH1R, PTH2, PTH2R, PTHLH, PTRH2, RAMP1, RAMP2, RAMP3, RLN2, RLN3, RXFP1, RXFP2, SCT, SCTR, SHC1, SRC, TAAR1, TAAR5, TAAR6, TAAR8, TAAR9, TSHB,
TSHR, VIPR1, VIPR2
